Fibular Bowing
Homo sapiens, Harmonizome dataset DisGeNET Gene-Disease Associations

A bending or abnormal curvature of the fibula. (Human Phenotype Ontology, HP_0010502)

Link: https://www.disgenet.org/browser/0/1/0/C4023801
Set type: disease
Association: gene-disease associations curated from genetic association studies
Measurement: genetic association by data aggregation from genome-wide association and other genetic association studies

Genes (9):
- PTCH1 (patched 1)
- SLC34A3 (solute carrier family 34 member 3)
- PHEX (phosphate regulating endopeptidase X-linked)
- ASXL3 (ASXL transcriptional regulator 3)
- CLCN5 (Cl-/H+ antiporter 5)
- CYP27B1 (cytochrome P450 family 27 subfamily B member 1)
- CYP2R1 (cytochrome P450 family 2 subfamily R member 1)
- VDR (vitamin D receptor)
- FGFR3 (fibroblast growth factor receptor 3)
